GO term: heme catabolic process
Species: Arabidopsis thaliana
Database: Gene Ontology annotations
Description: The chemical reactions and pathways resulting in the breakdown of heme, any compound of iron complexed in a porphyrin (tetrapyrrole) ring.
Identifier: GO:0042167
Synonyms: haem catabolic process; haem catabolism; heme breakdown; heme catabolism; heme degradation
Parent terms: is a porphyrin-containing compound catabolic process; is a heme metabolic process; is a pigment catabolic process
Aspect: biological process
Evidence codes: IDA direct assay

Genes annotated directly (1):
- AT3G03890 (FMN binding protein): acts upstream of or within, IDA PMID:33284325
